Organism: Xenopus laevis
Source: Alliance of Genome Resources disease annotations
Evidence codes: IEA electronic annotation

Associated genes (1):
- elp1.S (elongator acetyltransferase complex subunit 1S homeolog): implicated via orthology, IEA based on ELP1 (Hsa)

Disease: familial dysautonomia
A hereditary sensory and autonomic neuropathy characterized by progressive degeneration of sensory and autonomic neurons with congenital or neonatal onset resulting in impaired pain and temperature perception and profound dysautonomia that has material basis in homozygous or compound heterozygous mutation in the ELP1 gene on chromosome 9q31. Common signs and symptoms include gastrointestinal dysfunction with vomiting crises, recurrent aspiration pneumonia, altered sensitivity to pain and temperature, extreme blood pressure variability with postural hypotension, hypotonia, decreased or absent deep tendon reflexes, decreased taste and absence of fungiform papillae of the tongue, alacrima, and early or sudden death.
Identifier: DOID:11589
Synonyms: dominant hereditary sensory neuropathy, type 3; dominant hereditary sensory neuropathy, type III; DYS; familial autonomic nervous dysfunction; FD; hereditary and autonomic neuropathy, type III
Parent terms: is a hereditary sensory and autonomic neuropathy; is a autosomal recessive disease; is a syndrome; is a Primary Dysautonomias
